Gene set: HP_COLONIC_DIVERTICULA
Species: Homo sapiens
Database: MSigDB 2026.2.Hs, Human Phenotype Ontology
Description: Colonic diverticula. The presence of multiple diverticula of the colon. [https://orcid.org/0000-0002-0736-9199]
Exact source: HP:0002253

Members (33):
- BAZ1B (bromodomain adjacent to zinc finger domain 1B)
- BUD23 (BUD23 rRNA methyltransferase and ribosome maturation factor)
- CHST14 (carbohydrate sulfotransferase 14)
- CLIP2 (CAP-Gly domain containing linker protein 2)
- DNAJC30 (DnaJ heat shock protein family (Hsp40) member C30)
- DSE (dermatan sulfate epimerase)
- EFEMP1 (EGF-like fibulin extracellular matrix protein 1)
- EIF4H (eukaryotic translation initiation factor 4H)
- ELN (elastin)
- ERBB3 (erb-b2 receptor tyrosine kinase 3)
- FKBP6 (FKBP prolyl isomerase family member 6 (inactive))
- GTF2I (general transcription factor IIi)
- GTF2IRD1 (GTF2I repeat domain containing 1)
- GTF2IRD2 (GTF2I repeat domain containing 2)
- LIMK1 (LIM domain kinase 1)
- METTL27 (methyltransferase like 27)
- MLH1 (mutL homolog 1)
- MLXIPL (MLX interacting protein like)
- MSH2 (mutS homolog 2)
- NCF1 (neutrophil cytosolic factor 1)
- PIK3CA (phosphatidylinositol-4,5-bisphosphate 3-kinase catalytic subunit alpha)
- PKD1 (polycystin 1, transient receptor potential channel interacting)
- POLG (DNA polymerase gamma, catalytic subunit)
- PTEN (phosphatase and tensin homolog)
- RET (ret proto-oncogene)
- RFC2 (replication factor C subunit 2)
- STAT3 (signal transducer and activator of transcription 3)
- STX1A (syntaxin 1A)
- TBL2 (transducin beta like 2)
- TMEM270 (transmembrane protein 270)
- TYMP (thymidine phosphorylase)
- UBR1 (ubiquitin protein ligase E3 component n-recognin 1)
- VPS37D (VPS37D subunit of ESCRT-I)
